GO term: positive regulation of neural precursor cell proliferation
Species: Mus musculus
Database: Gene Ontology annotations
Description: Any process that activates or increases the frequency, rate or extent of neural precursor cell proliferation.
Identifier: GO:2000179
Parent terms: is a positive regulation of cell population proliferation; is a regulation of neural precursor cell proliferation
Regulates: positively regulates neural precursor cell proliferation
Child terms with annotated genes: positive regulation of neuroblast proliferation (28); positive regulation of cerebellar granule cell precursor proliferation (5); positive regulation of oligodendrocyte progenitor proliferation (6); positive regulation of cell proliferation in midbrain (2)
Aspect: biological process
Evidence codes: IDA direct assay; IEA electronic annotation; IGI genetic interaction; IMP mutant phenotype; ISO sequence orthology; ISS sequence or structural similarity

Genes annotated directly (29):
- Smo (smoothened, frizzled class receptor): involved in, ISO; IEA
- Gnai2 (G protein subunit alpha i2): involved in, ISO; IEA
- Ctnnb1 (catenin beta 1): involved in, IMP PMID:26371318
- Insm1 (insulinoma-associated 1): involved in, IMP PMID:18094025
- Wnt3a (WNT family member 3A): acts upstream of or within, IDA PMID:19896444
- Tox (thymocyte selection-associated high mobility group box): involved in, IMP PMID:25527292
- Dll4 (delta like canonical Notch ligand 4): involved in, IMP PMID:22323600
- Disp3 (dispatched RND transporter family member 3): involved in, ISS; ISO
- Ascl1 (achaete-scute family bHLH transcription factor 1): acts upstream of or within, IMP (positively regulates neural precursor cell proliferation) PMID:21536733
- Mdk (midkine): involved in, IMP PMID:17230638
- Ell3 (elongation factor RNA polymerase II-like 3): acts upstream of or within, IDA (positively regulates neural precursor cell proliferation) PMID:22768269
- Hdac5 (histone deacetylase 5): involved in, IMP PMID:20123967
- Cdon (cell adhesion associated, oncogene regulated): acts upstream of or within, IMP (positively regulates neural precursor cell proliferation) PMID:16648472
- Gng5 (G protein subunit gamma 5): acts upstream of or within, IMP PMID:24599258
- Cip2a (cell proliferation regulating inhibitor of protein phosphatase 2A): acts upstream of or within, IMP (positively regulates neural precursor cell proliferation) PMID:20447748
- Nr2e1 (nuclear receptor subfamily 2, group E, member 1): involved in, IMP PMID:20123967
- Gak (cyclin G associated kinase): acts upstream of or within, IMP (occurs in brain; positively regulates neural precursor cell proliferation) PMID:18434600
- Prox1 (prospero homeobox 1): involved in, IMP PMID:20808958
- Fzd9 (frizzled class receptor 9): involved in, ISS; IEA; ISO
- Lhx2 (LIM homeobox protein 2): involved in, IMP PMID:26371318
- Setd1a (SET domain containing 1A): acts upstream of or within, IMP PMID:24550110
- Sbno1 (strawberry notch 1): involved in, IMP PMID:39343943
- Rsu1 (Ras suppressor protein 1): acts upstream of or within, IGI with Ilk (occurs in dentate gyrus; positively regulates neural precursor cell proliferation) PMID:24719101; IGI with Ilk (occurs in brain subventricular zone) PMID:24719101
- Nes (nestin): involved in, ISS; ISO
- Rassf10 (Ras association (RalGDS/AF-6) domain family (N-terminal) member 10): involved in, IMP PMID:29490266
- Mup20 (major urinary protein 20): involved in, IDA PMID:25972792
- Nap1l1 (nucleosome assembly protein 1-like 1): involved in, IMP PMID:29490266
- Adgrg1 (adhesion G protein-coupled receptor G1): acts upstream of or within, IMP (positively regulates neural precursor cell proliferation) PMID:24531968
- Kdm1a (lysine (K)-specific demethylase 1A): involved in, IMP PMID:20123967

Genes annotated directly: involved in, ISO (7):
- Optn (optineurin)
- Grm5 (glutamate receptor, metabotropic 5)
- Src (src proto-oncogene, non-receptor tyrosine kinase)
- Erbb2 (erb-b2 receptor tyrosine kinase 2)
- Flna (filamin, alpha)
- Nrg1 (neuregulin 1)
- Ngfr (nerve growth factor receptor (TNFR superfamily, member 16))

Further genes annotated to more specific terms (36):
Aspm, Bex1, Cx3cl1, Cx3cr1, Dct, Disc1, Dmrta2, Drd2, Egf, Fgf2, Foxg1, Fzd3, Gjc2, Gli3, Gpr37l1, Hif1a, Igf1, Lrp2, Lyn, Mapk8, Nog, Notch1, Otp, Pax6, Pitx3,
Prl2c2, Ryk, Shh, Smarcd3, Sox10, Sox2, Trf, Vegfa, Vegfc, Wdr62, Zfp335
